proton-transporting ATP synthase activity, rotational mechanism
Candida tropicalis MYA-3404, Gene Ontology annotations

Enables the synthesis of ATP from ADP and phosphate by the transfer of protons from one side of a membrane to the other by a rotational mechanism driven by a gradient according to the reaction: ADP + phosphate + 5 H+(out) => ATP + H2O + 4 H+(in).

Identifier: GO:0046933
Synonyms: hydrogen ion transporting ATP synthase activity, rotational mechanism
Parent terms: is a proton channel activity; is a ligase activity
Aspect: molecular function
Evidence codes: IEA electronic annotation

Genes annotated directly: enables, IEA (6):
ATP1, ATP16, ATP2, ATP3, ATP5, VMA7
